regulation of calcium-mediated signaling
Mus musculus, Gene Ontology annotations

Any process that modulates the frequency, rate or extent of calcium-mediated signaling, the process in which a cell uses calcium ions to convert an extracellular signal into a response.

Identifier: GO:0050848
Synonyms: regulation of calcium-mediated signalling
Parent terms: is a regulation of intracellular signal transduction
Regulates: regulates calcium-mediated signaling
Child terms with annotated genes: negative regulation of calcium-mediated signaling (24); positive regulation of calcium-mediated signaling (68); regulation of calcineurin-mediated signaling (44); regulation of CAMKK-AMPK signaling cascade (7)
Aspect: biological process
Evidence codes: IBA biological aspect of ancestor; IEA electronic annotation; IGI genetic interaction; IMP mutant phenotype; ISO sequence orthology; ISS sequence or structural similarity

Genes annotated directly (10):
- Selenok (selenoprotein K): involved in, IMP PMID:21220695; IBA
- Pdk2 (pyruvate dehydrogenase kinase, isoenzyme 2): acts upstream of or within, IMP PMID:23357539
- Rgn (regucalcin): involved in, ISS; IBA; ISO
- Tmbim1 (transmembrane BAX inhibitor motif containing 1): involved in, ISS
- Myh7b (myosin, heavy chain 7B, cardiac muscle, beta): involved in, ISO; IEA
- Tmbim4 (transmembrane BAX inhibitor motif containing 4): involved in, ISS; IEA; ISO
- Tmem100 (transmembrane protein 100): acts upstream of or within, IMP (occurs in endocardial cell) PMID:25318679
- Calm2 (calmodulin 2): acts upstream of or within, IGI with Slc24a4 PMID:33199372
- Cmklr1 (chemerin chemokine-like receptor 1): involved in, IBA; IEA; ISO
- Rit2 (Ras-like without CAAX 2): involved in, ISO; IEA

Genes annotated directly: involved in, ISO (4):
- Jpt2 (Jupiter microtubule associated homolog 2)
- Drd4 (dopamine receptor D4)
- Mapt (microtubule-associated protein tau)
- Bst1 (bone marrow stromal cell antigen 1)

Further genes annotated to more specific terms (97):
Mir1a-1 Fcer1a Akap6 Nmur1 Clec7a Cmya5 Inpp5a Slc8a2 Homer3 Calcr Sla2 Lhcgr Mtor Chp2 Ppp3r2 Ramp3 Ncs1 Trem2 Ighe Ppp3cb Exoc4 Trat1 Myoz1 Erbb3 Iapp
Gsk3b Tnf Zap70 Lrrk2 Hap1 Cd4 Mapk7 Gpr62 Negr1 Sppl3 Cd3e Dyrk2 Rcan1 Camta1 Cdh13 App Ppp3ca Ppp3r1 Myoz2 Slc24a4 L1cam Cd22 Cherp Grm5 Efhb
Ncam1 Pdgfrb Adora3 Ccl3 3425401B19Rik Actn3 Cd8a Atp2b4 Kdr Plcg2 Siglecg Htt Cd24a Mir1a-2 Ptbp1 Sco1 Lmcd1 Prnp Fkbp1b Chp1 P2rx4 Itgal Cib1 Edn2 Igf1
Ptprc Slc12a1 Htr2c Slc9a1 Hint1 Itpr1 Ptprj Homer2 Akap5 Tbc1d10c Ppp3cc Pdgfra Nrg1 Fhl2 Nfat5 Ada Egln1 Pcp4 Syk Edn1 Neurod2 Ca8
